Organism: Xenopus laevis
Source: Gene Ontology annotations
Aspect: biological process
Evidence codes: IEA electronic annotation; ISS sequence or structural similarity

Genes annotated directly (2):
- trim32.L (tripartite motif containing 32 L homeolog): acts upstream of or within, IEA
- cfap20.S (cilia and flagella associated protein 20 S homeolog): acts upstream of or within, ISS

Further genes annotated to more specific terms (17):
znf703.L, ets1.L, abl1.S, vegfc.L, ptk2b.S, ccr2.L, ets1.S, plaa.S, itgb3.L, fgf1.L, srpx2.L, fgf2.L, vegfc.S, elp6.L, cbll1.S, znf703.S, pik3cg.S

GO term: positive regulation of cell motility
Any process that activates or increases the frequency, rate or extent of cell motility.
Identifier: GO:2000147
Synonyms: positive regulation of cell locomotion; positive regulation of movement of a cell
Parent terms: is a positive regulation of locomotion; is a positive regulation of cellular process; is a regulation of cell motility
Regulates: positively regulates cell motility
Child terms with annotated genes: positive regulation of cell migration (17)
